Gene list: peptidyl-threonine phosphorylation (GO:0018107)
Species: Caenorhabditis elegans
Database: WormEnrichr library GO Biological Process 2018
Set type: genes annotated to a Gene Ontology biological process

Genes (17):
air-2, akt-1, akt-2, cdk-4, gck-3, gsk-3, ikke-1, kgb-1, lit-1, mbk-2, mom-4, mps-1, par-4, pkc-2, unc-22, unc-43, Y39G8B.5
